Regulator: Smad6 (SMAD family member 6)
Species: Mus musculus
Database: RegNetwork

Targets (21):
Acvr1 Axin1 Bmpr1a Bmpr2 Cdk6 Ifng Map3k7 Peli1 Runx1 Runx2 Smad1 Smad2 Smad3 Smad5 Smad7 Smad9 Smurf1 Smurf2 Tbx6 Tnf Zfyve16
